# multivesicular body assembly

Organism: Homo sapiens
Source: Gene Ontology annotations
Aspect: biological process
Evidence codes: IEA electronic annotation; IMP mutant phenotype; ISS sequence or structural similarity; NAS non-traceable author statement; TAS traceable author statement

The aggregation, arrangement and bonding together of a set of components to form a multivesicular body, a type of late endosome in which regions of the limiting endosomal membrane invaginate to form internal vesicles; membrane proteins that enter the internal vesicles are sequestered from the cytoplasm.

Genes annotated directly (32):
- VPS37D (VPS37D subunit of ESCRT-I): involved in, TAS PMID:20588296; NAS PMID:32424346
- CHMP2A (charged multivesicular body protein 2A): involved in, NAS PMID:16505166; TAS PMID:20588296
- STAM2 (signal transducing adaptor molecule 2): involved in, NAS PMID:19278655; TAS PMID:20588296; IEA
- HGS (hepatocyte growth factor-regulated tyrosine kinase substrate): involved in, NAS PMID:19278655; TAS PMID:20588296
- SNF8 (SNF8 subunit of ESCRT-II): involved in, NAS PMID:18539118; TAS PMID:20588296; IMP PMID:38423010
- VPS4B (vacuolar protein sorting 4 homolog B): involved in, NAS PMID:16505166; NAS PMID:20588296; IEA
- CHMP7 (charged multivesicular body protein 7): involved in, NAS PMID:16505166; NAS PMID:20588296
- CHMP4A (charged multivesicular body protein 4A): involved in, NAS PMID:16505166; TAS PMID:20588296; IEA
- CHMP4C (charged multivesicular body protein 4C): involved in, NAS PMID:16505166; TAS PMID:20588296; IEA
- PDCD6IP (programmed cell death 6 interacting protein): involved in, NAS PMID:20588296
- VPS37C (VPS37C subunit of ESCRT-I): involved in, TAS PMID:20588296; NAS PMID:32424346; IEA
- VPS25 (vacuolar protein sorting 25 homolog): involved in, NAS PMID:18539118; TAS PMID:20588296
- VTA1 (vesicle trafficking 1): involved in, NAS PMID:20588296
- CHMP1B (charged multivesicular body protein 1B): involved in, NAS PMID:16505166; NAS PMID:20588296
- MVB12A (multivesicular body subunit 12A): involved in, TAS PMID:20588296; NAS PMID:32424346
- VPS4A (vacuolar protein sorting 4 homolog A): involved in, NAS PMID:16505166; NAS PMID:20588296; ISS (part of late endosomal microautophagy; occurs in dendritic cell); IEA
- CHMP4B (charged multivesicular body protein 4B): involved in, NAS PMID:16505166; TAS PMID:20588296; IEA
- VPS36 (vacuolar protein sorting 36 homolog): involved in, NAS PMID:18539118; TAS PMID:20588296
- IST1 (IST1 factor associated with ESCRT-III): involved in, NAS PMID:20588296
- RAB11A (RAB11A, member RAS oncogene family): involved in, IMP PMID:15634213
- CHMP5 (charged multivesicular body protein 5): involved in, NAS PMID:16505166; NAS PMID:20588296
- VPS37A (VPS37A subunit of ESCRT-I): involved in, TAS PMID:20588296; NAS PMID:32424346; IEA
- UBAP1 (ubiquitin associated protein 1): involved in, NAS PMID:32424346
- VPS28 (VPS28 subunit of ESCRT-I): involved in, TAS PMID:20588296; NAS PMID:32424346; IEA
- CHMP1A (charged multivesicular body protein 1A): involved in, NAS PMID:16505166; NAS PMID:20588296
- VPS37B (VPS37B subunit of ESCRT-I): involved in, TAS PMID:20588296; NAS PMID:32424346; IEA
- CHMP2B (charged multivesicular body protein 2B): involved in, NAS PMID:16505166; TAS PMID:20588296
- CHMP3 (charged multivesicular body protein 3): involved in, NAS PMID:16505166; TAS PMID:20588296
- STAM (signal transducing adaptor molecule): involved in, NAS PMID:19278655; TAS PMID:20588296; IEA
- CHMP6 (charged multivesicular body protein 6): involved in, NAS PMID:16505166; TAS PMID:20588296
- MVB12B (multivesicular body subunit 12B): involved in, NAS PMID:32424346
- TSG101 (tumor susceptibility 101): involved in, TAS PMID:20588296; NAS PMID:32424346; IEA

Complexes and other annotated entities (17):
- ESCRT-I complex, VPS37D-UBAP1 variant: involved in, NAS PMID:32424346
- ESCRT-I complex, VPS37C-UBAP1 variant: involved in, NAS PMID:32424346
- ESCRT-I complex, VPS37A-UBAP1 variant: involved in, NAS PMID:32424346
- ESCRT-I complex, VPS37A-MVB12B variant: involved in, NAS PMID:32424346
- ESCRT-I complex, VPS37D-MVB12B variant: involved in, NAS PMID:32424346
- ESCRT-I complex, VPS37C-MVB12A variant: involved in, NAS PMID:32424346
- ESCRT-I complex, VPS37A-MVB12A variant: involved in, NAS PMID:32424346
- ESCRT-III complex: involved in, NAS PMID:16505166
- VPS4A/B complex: involved in, NAS PMID:16505166
- ESCRT-0 complex, STAM2 variant: involved in, NAS PMID:19278655
- ESCRT-I complex, VPS37B-UBAP1 variant: involved in, NAS PMID:32424346
- ESCRT-I complex, VPS37C-MVB12B variant: involved in, NAS PMID:32424346
- ESCRT-II complex: involved in, NAS PMID:18539118
- ESCRT-I complex, VPS37B-MVB12B variant: involved in, NAS PMID:32424346
- ESCRT-0 complex, STAM variant: involved in, NAS PMID:19278655
- ESCRT-I complex, VPS37B-MVB12A variant: involved in, NAS PMID:32424346
- ESCRT-I complex, VPS37D-MVB12A variant: involved in, NAS PMID:32424346

Identifier: GO:0036258
Synonyms: multivesicular body biogenesis; MVB biogenesis; MVB formation
Parent terms: is a multivesicular body organization; is a organelle assembly
